LATS2 (Homo sapiens): relations recorded in curated interaction databases

LATS2 interacts with ABL1 (BioGRID) [PMID 23852372]; AFDN (BioGRID) [PMID 24255178, 34079125]; AHSA1 (IntAct/BioGRID) [PMID 32707033]; AJUBA (IntAct/BioGRID/HPRD) [PMID 16413547, 20303269, 33961781]; AK2 (IntAct/BioGRID) [PMID 32707033]; AKT1 (BioGRID) [PMID 28205554]; ALDH16A1 (IntAct/BioGRID) [PMID 32707033]; ALDH18A1 (BioGRID) [PMID 24255178]; ALMS1 (BioGRID) [PMID 24255178]; AMER1 (BioGRID) [PMID 24255178]; AMOT (DIP/BioGRID) [PMID 24101513, 24106267, 24225952, 24255178, 25751139, 30266805]; AMOTL1 (DIP/BioGRID) [PMID 24255178, 25751139]; AMOTL2 (DIP/BioGRID) [PMID 21832154, 24255178, 25751139, 26598551, 34404733]; ANAPC1 (IntAct/BioGRID) [PMID 24255178, 29183995, 32707033]; ANAPC2 (BioGRID) [PMID 29183995]; ANAPC5 (IntAct/BioGRID) [PMID 24255178, 29183995, 32707033]; ANAPC7 (BioGRID) [PMID 29183995]; APC (BioGRID) [PMID 24255178]; AR (BioGRID) [PMID 15131260]; ARAF (BioGRID) [PMID 28205554]; ARNT (BioGRID) [PMID 28205554]; AURKA (BioGRID) [PMID 15147269, 21822051, 28205554]; AURKB (BioGRID) [PMID 21822051]; BAG2 (BioGRID) [PMID 24255178]; BAG5 (IntAct/BioGRID) [PMID 24255178, 32707033].
LATS2 interacts with BECN1 (BioGRID) [PMID 28205554]; BRAF (BioGRID) [PMID 24255178, 28205554]; CAD (IntAct/BioGRID) [PMID 32707033]; CBLC (BioGRID) [PMID 28205554]; CCDC77 (BioGRID) [PMID 24255178]; CCDC85C (DIP/BioGRID) [PMID 24255178, 25751139]; CCDC88C (BioGRID) [PMID 24255178]; CCND2 (BioGRID) [PMID 28205554]; CCNE1 (BioGRID) [PMID 28205554]; CCP110 (BioGRID) [PMID 24255178]; CD44 (BioGRID) [PMID 28205554]; CDC16 (BioGRID) [PMID 29183995]; CDC23 (BioGRID) [PMID 29183995]; CDC26 (BioGRID) [PMID 29183995]; CDC37 (IntAct/BioGRID) [PMID 32707033]; CDK2 (BioGRID) [PMID 15147269]; CDK4 (BioGRID) [PMID 28205554]; CDK6 (BioGRID) [PMID 28205554]; CDKN1A (BioGRID) [PMID 23886938]; CDKN2A (BioGRID) [PMID 28205554]; CDKN2B (BioGRID) [PMID 28205554]; CDKN2C (BioGRID) [PMID 28205554]; CENPJ (BioGRID) [PMID 24255178]; CEP128 (IntAct/BioGRID) [PMID 26638075]; CEP131 (BioGRID) [PMID 24255178].
LATS2 interacts with CEP192 (BioGRID) [PMID 24255178]; CEP295 (BioGRID) [PMID 24255178]; CEP72 (BioGRID) [PMID 24255178]; CEP85 (BioGRID) [PMID 24255178]; CEP89 (BioGRID) [PMID 24255178]; CGN (BioGRID) [PMID 24255178]; CHEK1 (BioGRID) [PMID 21118956, 23886938]; CHEK2 (BioGRID) [PMID 21118956]; CIT (BioGRID) [PMID 30865227]; CNP (IntAct/BioGRID) [PMID 32707033]; CNTROB (BioGRID) [PMID 24255178]; CPSF6 (IntAct/BioGRID) [PMID 32707033]; CPVL (IntAct/BioGRID) [PMID 24255178, 32707033]; CSPP1 (BioGRID) [PMID 24255178]; CTCF (IntAct/BioGRID) [PMID 32707033]; CTNNB1 (BioGRID) [PMID 24255178, 24360964]; CUL7 (BioGRID) [PMID 24255178]; CXADR (BioGRID) [PMID 34079125]; CYLD (BioGRID) [PMID 24255178]; DCAF1 (IntAct) [PMID 25026211]; DCAF7 (BioGRID) [PMID 24255178]; DMPK (BioGRID) [PMID 36736316]; DNAJA3 (IntAct/BioGRID) [PMID 24255178, 32707033]; DNAJB1 (IntAct/BioGRID) [PMID 32707033]; DNAJC10 (IntAct/BioGRID) [PMID 32707033].
LATS2 interacts with DNAJC11 (IntAct/BioGRID) [PMID 32707033]; DNAJC7 (IntAct/BioGRID) [PMID 32707033]; DND1 (BioGRID) [PMID 28593479]; DTX2 (BioGRID) [PMID 35198878]; DYRK1A (BioGRID) [PMID 21498571]; ECPAS (BioGRID) [PMID 24255178]; EIF4ENIF1 (BioGRID) [PMID 24255178]; ELAVL1 (BioGRID) [PMID 19322201]; ENTR1 (BioGRID) [PMID 24255178]; EPHA2 (BioGRID) [PMID 28205554]; ERBB2 (BioGRID) [PMID 28205554]; ERC1 (BioGRID) [PMID 24255178]; EZH2 (BioGRID) [PMID 27434182]; FBXL16 (BioGRID) [PMID 24255178]; FBXO22 (BioGRID) [PMID 36515852]; FGFR4 (BioGRID) [PMID 28205554]; FHL3 (IntAct/BioGRID) [PMID 27107012]; FKBP5 (IntAct/BioGRID) [PMID 32707033]; FKBP8 (IntAct/BioGRID) [PMID 32707033]; FNTA (IntAct/BioGRID) [PMID 32707033]; FNTB (IntAct/BioGRID) [PMID 32707033]; FRK (IntAct/BioGRID) [PMID 32707033]; FUBP3 (BioGRID) [PMID 24255178]; FZR1 (BioGRID) [PMID 28205554]; GCN1 (IntAct/BioGRID) [PMID 32707033].
LATS2 interacts with GIGYF1 (BioGRID) [PMID 24255178]; GLIS1 (BioGRID) [PMID 28205554]; GLIS2 (BioGRID) [PMID 28205554]; GRAP2 (IntAct/BioGRID) [PMID 27107012]; GRIP1 (BioGRID) [PMID 24255178]; GRM1 (BioGRID) [PMID 28205554]; GRSF1 (IntAct/BioGRID) [PMID 32707033]; GTF3C4 (IntAct/BioGRID) [PMID 32707033]; H2BC21 (BioGRID) [PMID 21041410]; HAX1 (IntAct/BioGRID) [PMID 32707033]; HDAC1 (IntAct/BioGRID) [PMID 32707033]; HDAC2 (IntAct/BioGRID) [PMID 32707033]; HERC6 (IntAct/BioGRID) [PMID 32707033]; HGF (BioGRID) [PMID 28205554]; HIF1A (BioGRID) [PMID 28205554]; HIGD1A (IntAct/BioGRID) [PMID 32707033]; HNRNPL (BioGRID) [PMID 28611215]; HRAS (BioGRID) [PMID 21041410, 30639242]; HSP90AA1 (IntAct/BioGRID) [PMID 32707033]; HSP90AA4P (IntAct) [PMID 32707033]; HSP90AB1 (IntAct/BioGRID) [PMID 20841485, 32707033]; HSPA4L (IntAct/BioGRID) [PMID 32707033]; HSPBP1 (IntAct/BioGRID) [PMID 32707033]; IDH3B (BioGRID) [PMID 36736316]; IFFO1 (BioGRID) [PMID 24255178].
LATS2 interacts with IKBKB (BioGRID) [PMID 25946971]; IQCB1 (IntAct/BioGRID) [PMID 32707033]; IQGAP2 (IntAct/BioGRID) [PMID 32707033]; IQSEC1 (IntAct/BioGRID) [PMID 32707033]; JCAD (BioGRID) [PMID 24255178, 28775168]; KAT2A (BioGRID) [PMID 28205554]; KDELR2 (BioGRID) [PMID 28205554]; KIAA1549 (BioGRID) [PMID 24255178, 28205554]; KIAA1671 (BioGRID) [PMID 24255178]; KIF23 (BioGRID) [PMID 25658096]; LATS1 (IntAct/DIP/BioGRID) [PMID 21233212, 24255178, 25751139, 32707033, 33961781, 34079125]; LETM1 (BioGRID) [PMID 24255178]; LIMD1 (IntAct/BioGRID) [PMID 20303269, 24255178, 32707033]; LIN7C (BioGRID) [PMID 24255178]; LMNA (IntAct) [PMID 21952048]; LNX2 (BioGRID) [PMID 24255178]; LONP1 (IntAct/BioGRID) [PMID 24255178, 32707033]; LZTS2 (BioGRID) [PMID 24255178, 29395067]; MAGI1 (BioGRID) [PMID 24255178]; MAP2K3 (BioGRID) [PMID 28205554]; MAP2K5 (BioGRID) [PMID 28205554]; MAP3K2 (BioGRID) [PMID 33571521]; MAP3K3 (BioGRID) [PMID 33571521]; MAP3K5 (BioGRID) [PMID 28205554, 30496488]; MAPK14 (BioGRID) [PMID 28205554].
LATS2 interacts with MDM2 (BioGRID) [PMID 17015431]; MDM4 (BioGRID) [PMID 28205554]; MET (BioGRID) [PMID 28205554]; MIA3 (BioGRID) [PMID 24255178]; MIPOL1 (BioGRID) [PMID 24255178]; MMS19 (IntAct/BioGRID) [PMID 32707033]; MOB1A (IntAct/BioGRID) [PMID 19739119, 20624913, 23886938, 24255178, 26898830, 29183995 and 4 more]; MOB1B (IntAct/BioGRID) [PMID 19739119, 19919647, 24255178, 28514442, 32707033, 33961781 and 2 more]; MOB3A (BioGRID) [PMID 19739119]; MOB3B (BioGRID) [PMID 19739119]; MOB3C (BioGRID) [PMID 19739119]; MOB4 (BioGRID) [PMID 19739119]; MPDZ (BioGRID) [PMID 24255178]; MPHOSPH9 (BioGRID) [PMID 24255178]; MTA2 (IntAct/BioGRID) [PMID 32707033]; MYC (BioGRID) [PMID 28205554]; NCAPD2 (IntAct/BioGRID) [PMID 32707033]; NCKAP5L (BioGRID) [PMID 24255178]; NEDD4 (BioGRID) [PMID 25692647, 34586722]; NF2 (BioGRID) [PMID 24012335, 26045165, 28205554, 29183995, 33368671]; NFIC (BioGRID) [PMID 28205554]; NIN (BioGRID) [PMID 24255178]; NINL (BioGRID) [PMID 24255178]; NME7 (BioGRID) [PMID 24255178]; NOTCH1 (BioGRID) [PMID 24255178].
LATS2 interacts with NOTCH2 (BioGRID) [PMID 24255178]; NUP160 (BioGRID) [PMID 24255178]; NUP188 (IntAct/BioGRID) [PMID 32707033]; NUP214 (IntAct/BioGRID) [PMID 32707033]; OFD1 (BioGRID) [PMID 24255178]; OGDH (DIP) [PMID 25438054]; OGDHL (DIP) [PMID 25438054]; OXA1L (IntAct/BioGRID) [PMID 32707033]; P3H1 (IntAct/BioGRID) [PMID 32707033]; PAK4 (BioGRID) [PMID 24255178]; PALS1 (BioGRID) [PMID 24255178]; PARD3 (BioGRID) [PMID 24255178]; PATJ (BioGRID) [PMID 24255178]; PCM1 (BioGRID) [PMID 24255178]; PDGFRA (BioGRID) [PMID 28205554]; PDP1 (BioGRID) [PMID 33961781]; PDZD11 (BioGRID) [PMID 24255178]; PHKA1 (BioGRID) [PMID 32707033]; PHLDB2 (BioGRID) [PMID 24255178]; PIH1D1 (IntAct/BioGRID) [PMID 32707033]; PKHD1 (BioGRID) [PMID 24255178]; PKP4 (BioGRID) [PMID 24255178]; PLEKHA1 (BioGRID) [PMID 24255178]; PLEKHA5 (BioGRID) [PMID 24255178]; PLEKHA7 (BioGRID) [PMID 24255178].
LATS2 interacts with PLEKHG1 (BioGRID) [PMID 24255178]; PLOD1 (IntAct/BioGRID) [PMID 24255178, 32707033]; PNMA2 (BioGRID) [PMID 24255178]; POLRMT (IntAct/BioGRID) [PMID 32707033]; PPFIA1 (BioGRID) [PMID 24255178]; PPFIBP1 (BioGRID) [PMID 24255178]; PPP1CA (DIP) [PMID 25751139]; PPP1R13B (BioGRID) [PMID 21041410, 21041411, 24255178]; PPP2R1A (IntAct/BioGRID) [PMID 24255178, 32707033]; PPP2R2A (BioGRID) [PMID 24255178]; PPP5C (IntAct/BioGRID) [PMID 32707033]; PRKAA1 (DIP) [PMID 25751139]; PRKAG1 (DIP) [PMID 25751139]; PRKAR1A (BioGRID) [PMID 36736316]; PRKDC (IntAct/BioGRID) [PMID 32707033]; PRMT5 (IntAct/BioGRID) [PMID 32707033]; PTPN13 (BioGRID) [PMID 24255178]; PTPN14 (DIP/BioGRID) [PMID 24255178, 25751139]; RADIL (BioGRID) [PMID 24255178]; RAF1 (BioGRID) [PMID 28205554]; RASAL2 (BioGRID) [PMID 24255178]; RASSF1 (BioGRID) [PMID 26578655, 28205554]; RBM15 (BioGRID) [PMID 24255178]; RBM28 (IntAct/BioGRID) [PMID 32707033]; RCN2 (BioGRID) [PMID 24255178].
LATS2 interacts with RELA (BioGRID) [PMID 28205554]; RET (BioGRID) [PMID 24255178]; RIGI (BioGRID) [PMID 32513696]; RNF43 (BioGRID) [PMID 34702444]; RPS27A (DIP) [PMID 25438054]; SAV1 (IntAct/BioGRID) [PMID 24255178, 25670202, 25692647, 30266805, 34404733]; SDF4 (IntAct/BioGRID) [PMID 32707033]; SEC16A (IntAct/BioGRID) [PMID 24255178, 32707033]; SH3RF1 (DIP) [PMID 25438054]; SH3RF3 (DIP) [PMID 25438054]; SIAH1 (BioGRID) [PMID 25587023]; SIAH2 (IntAct/DIP/BioGRID) [PMID 25438054, 27030211]; SIPA1L1 (BioGRID) [PMID 24255178]; SIPA1L2 (BioGRID) [PMID 24255178]; SIPA1L3 (BioGRID) [PMID 24255178]; SKI (BioGRID) [PMID 25670202]; SKP1 (BioGRID) [PMID 24255178]; SKP2 (BioGRID) [PMID 24255178]; SLC25A10 (IntAct/BioGRID) [PMID 32707033]; SMAD2 (BioGRID) [PMID 28205554]; SNAI1 (IntAct/BioGRID) [PMID 21952048, 24157836]; SORBS1 (BioGRID) [PMID 24255178]; SPICE1 (BioGRID) [PMID 24255178]; SRC (BioGRID) [PMID 28754671, 33368671]; SSX2IP (BioGRID) [PMID 24255178].
LATS2 interacts with STK11 (BioGRID) [PMID 28205554]; STK25 (IntAct/BioGRID) [PMID 32707033]; STK26 (IntAct/BioGRID) [PMID 32707033]; STK3 (BIND/BioGRID/HPRD) [PMID 15688006, 19919647, 24255178, 26898830]; STK4 (BioGRID) [PMID 24255178, 26578655, 26898830, 30266805, 30865227]; STUB1 (IntAct/BioGRID) [PMID 32707033]; STXBP4 (BioGRID) [PMID 24255178]; SUGT1 (IntAct/BioGRID) [PMID 32707033]; SUZ12 (BioGRID) [PMID 27434182]; SYNE3 (BioGRID) [PMID 34079125]; TAFAZZIN (BioGRID) [PMID 20858893]; TANC2 (BioGRID) [PMID 24255178]; TBK1 (BioGRID) [PMID 24255178]; TBKBP1 (BioGRID) [PMID 24255178]; TCHP (BioGRID) [PMID 24255178]; TEAD1 (DIP) [PMID 25751139]; TEAD2 (DIP/BioGRID) [PMID 25751139, 28205554]; TEAD3 (DIP) [PMID 25751139]; TJP1 (BioGRID) [PMID 24255178]; TJP2 (BioGRID) [PMID 24255178]; TNIP3 (BioGRID) [PMID 34133792]; TNRC6B (BioGRID) [PMID 24255178]; TOP3B (BioGRID) [PMID 35748872]; TP53 (BioGRID) [PMID 28205554]; TP53BP2 (DIP/BioGRID) [PMID 24255178, 25751139].
LATS2 interacts with TRIM27 (BioGRID) [PMID 24255178]; TRIM37 (BioGRID) [PMID 24255178]; TSC1 (BioGRID) [PMID 28205554]; TUBB2A (BioGRID) [PMID 24255178]; TUBB6 (BioGRID) [PMID 24255178]; UBA52 (DIP) [PMID 25438054]; UBB (DIP) [PMID 25438054]; UBC (IntAct/DIP) [PMID 25026211, 25438054]; UBE3C (IntAct/BioGRID) [PMID 32707033]; UBR5 (IntAct/BioGRID) [PMID 32707033]; USP54 (BioGRID) [PMID 24255178]; USP9X (IntAct/BioGRID) [PMID 24255178, 28720576, 29183995, 32707033]; UTRN (BioGRID) [PMID 24255178]; VIRMA (BioGRID) [PMID 29507755]; WBP2 (DIP) [PMID 25751139]; WDR77 (IntAct/BioGRID) [PMID 32707033]; WTIP (IntAct/BioGRID) [PMID 20303269, 32707033]; WWC1 (BioGRID) [PMID 21233212, 24682284]; WWC2 (BioGRID) [PMID 24682284]; WWC3 (BioGRID) [PMID 24682284]; WWTR1 (BioGRID) [PMID 25670202]; XPO1 (IntAct/BioGRID) [PMID 32707033]; YAP1 (IntAct/DIP/BioGRID) [PMID 18413746, 18565851, 18640976, 19797269, 19919647, 21041410 and 17 more]; YWHAE (DIP) [PMID 25751139]; YWHAG (BioGRID) [PMID 21118956, 28205554].
LATS2 interacts with YWHAH (IntAct/DIP/BioGRID) [PMID 24255178, 25751139, 28514442, 33961781]; YWHAZ (BioGRID) [PMID 28205554]; ZYX (BioGRID) [PMID 27030211].
LATS2 is in a complex with SIAH2 (CORUM) [PMID 27030211]; ZYX (CORUM) [PMID 27030211].